Organism: Macaca mulatta
Source: Gene Ontology annotations
Aspect: biological process
Evidence codes: IEA electronic annotation

Genes annotated directly (1):
- GATA6 (GATA binding protein 6): involved in, IEA

GO term: sebaceous gland cell differentiation
The process in which a relatively unspecialized epidermal cell acquires the specialized features of a sebaceous gland cell.
Identifier: GO:0001949
Parent terms: is a epidermal cell differentiation; part of sebaceous gland development
